Phenotype: abnormal somatotroph morphology
Species: Mus musculus
Database: Mouse Genome Informatics, Mammalian Phenotype annotations of single-gene genotypes
Description: any structural anomaly of an acidophilic cell of the anterior pituitary that produces growth hormone, somatotropin
Identifier: MP:0008322
Synonyms: abnormal somatotrope morphology; abnormal somatotropic cell morphology; abnormal somatrophic cell morphology
Parent terms: is a abnormal adenohypophysis morphology; is a abnormal neuroendocrine cell morphology
Child terms with annotated genes: decreased somatotroph cell number (18); increased somatotroph cell size (1); decreased somatotroph cell size (3); decreased somatotroph secretory granule number (2)

Genes whose perturbation gives this phenotype (2):
- Anxa1 (annexin A1): Anxa1<tm1Rjf>/Anxa1<tm1Rjf> PMID:17026533
- Ghrhr (growth hormone releasing hormone receptor): Ghrhr<lit>/Ghrhr<lit> PMID:6194978

Further genes annotated to more specific terms (19):
- Cga (glycoprotein hormones, alpha subunit)
- Dmd (dystrophin, muscular dystrophy)
- Drd2 (dopamine receptor D2)
- dwt
- Egr1 (early growth response 1)
- Gh (growth hormone)
- Gsx1 (GS homeobox 1)
- Insm1 (insulinoma-associated 1)
- Kl (klotho)
- Lep (leptin)
- Lhx3 (LIM homeobox protein 3)
- Pax8 (paired box 8)
- Pitx2 (paired-like homeodomain transcription factor 2)
- Pou1f1 (POU domain, class 1, transcription factor 1)
- Prop1 (paired like homeodomain factor 1)
- Slc6a3 (solute carrier family 6 (neurotransmitter transporter, dopamine), member 3)
- Smpd3 (sphingomyelin phosphodiesterase 3, neutral)
- Sox2 (SRY (sex determining region Y)-box 2)
- Wnt4 (WNT family member 4)
